Curated Gene Ontology annotations of one organism
Evidence codes: ISS sequence or structural similarity

host cell cytoplasm (cellular component, GO:0030430)
- rep (Replicase polyprotein 1ab): located in, ISS

host cell mitochondrion (cellular component, GO:0033650)
- 3b (Non-structural protein 3b): located in, ISS

cysteine-type deubiquitinase activity (molecular function, GO:0004843)
- 1a (Replicase polyprotein 1a): enables, ISS

methyltransferase cap1 activity (molecular function, GO:0004483)
- rep: enables, ISS

Organism: Bat coronavirus (BtCoV/133/2005)
